GO term: sperm end piece
Species: Homo sapiens
Database: Gene Ontology annotations
Description: The short tip of the sperm flagellum, adjacent to the sperm principal piece and furthest from the sperm head, which contains only the axoneme surrounded by the plasma membrane.
Identifier: GO:0097229
Parent terms: is a cellular anatomical structure; part of sperm flagellum
Aspect: cellular component
Evidence codes: IDA direct assay; IEA electronic annotation

Genes annotated directly (5):
- AKAP4 (A-kinase anchoring protein 4): located in, IDA PMID:30745215
- CABYR (calcium binding tyrosine phosphorylation regulated): located in, IEA
- DNAH17 (dynein axonemal heavy chain 17): located in, IDA; IEA
- DNAH9 (dynein axonemal heavy chain 9): located in, IDA; IEA
- FSIP2 (fibrous sheath interacting protein 2): located in, IDA PMID:30745215

Genes annotated directly: located in, IDA (25):
CATSPERE, CCDC34, CFAP251, CFAP45, DCDC2C, DNAH2, DNAJB13, DNALI1, DRC4, MNS1, PACRG, PSMA6, SAXO1, SPACA9, SPAG6, TEKT3, TEKT4, TUBB, TUBB1, TUBB2A, TUBB2B, TUBB3, TUBB4A, TUBB8, UNC119B
